# Benign neoplasm of spinal cord, meninges

Organism: Homo sapiens
Source: Enrichr library PheWeb 2019
Set type: genes mapped to variants associated with a trait
Resource: http://pheweb.sph.umich.edu/

Genes (19):
ANGPT2 BRWD1 BTBD3 CCN4 CD109 CNOT10 ENSG00000180071 ENSG00000273170 IMPA2 INSC MALRD1 MC4R MCPH1 PCDH15 PSMG1 RASGRP3 SLC8A3 SRGAP3 TEKT3
